Organism: Homo sapiens
Source: miEAA, NPInter mature

microRNAs (7):
hsa-miR-370-3p, hsa-miR-96-5p, hsa-miR-129-5p, hsa-miR-744-3p, hsa-miR-1271-3p, hsa-miR-182-3p, hsa-miR-493-5p

microRNA set: NONHSAG042241
